Organism: Rattus norvegicus
Source: miEAA, miRBase Seed family mature

microRNAs (1):
rno-miR-433-3p

microRNA set: UCAUGAU
